Organism: Rattus norvegicus
Source: Alliance of Genome Resources disease annotations
Evidence codes: IEA electronic annotation

Associated genes (1):
- Mlh3 (mutL homolog 3): implicated via orthology, IEA based on MLH3 (Hsa), MLH3 (Sce)

Disease: hereditary nonpolyposis colorectal cancer type 7
A Lynch syndrome that has material basis in mutation in the MLH3 gene on chromosome 14q24.3.
Identifier: DOID:0070276
Synonyms: hereditary nonpolyposis colorectal cancer-7; HNPCC7; MLH3-related Lynch syndrome
Parent terms: is a Lynch syndrome
